Relations of Homo sapiens C14orf39 in curated interaction databases, through Pathway Commons

C14orf39 interacts with HPGDS (IntAct/BioGRID) [PMID 32296183]; MT1X (IntAct/BioGRID) [PMID 32296183]; PSMA8 (BioGRID) [PMID 31437213]; TEAD2 (IntAct/BioGRID) [PMID 32296183]; TRIM54 (IntAct/BioGRID) [PMID 31391242]; WFS1 (IntAct) [PMID 32814053].